Gene set: hmgb2
Species: Homo sapiens
Database: Harmonizome dataset GeneRIF Biological Term Annotations
Description: high mobility group box 2. This gene encodes a member of the non-histone chromosomal high mobility group protein family. The proteins of this family are chromatin-associated and ubiquitously distributed in the nucleus of higher eukaryotic cells. In vitro studies have demonstrated that this protein is able to efficiently bend DNA and form DNA circles. These studies suggest a role in facilitating cooperative interactions between cis-acting proteins by promoting DNA flexibility. This protein was also reported to be involved in the final ligation step in DNA end-joining processes of DNA double-strand breaks repair and V(D)J recombination. [provided by RefSeq, Jul 2008] (NCBI Entrez Gene Database, 3148)
Set type: biological term
Association: gene-biological term associations from literature-supported statements describing functions of genes
Measurement: association by literature curation

Genes (6):
- HMGB1 (high mobility group box 1)
- POU2F1 (POU class 2 homeobox 1)
- GFI1B (growth factor independent 1B transcriptional repressor)
- HMGB2 (high mobility group box 2)
- TP53 (tumor protein p53)
- GATA1 (GATA binding protein 1)
